# ZAP70 (zeta chain of T cell receptor associated protein kinase 70)

Organism: Homo sapiens
Source: PTMsigDB
Category: kinase substrate sites from in vitro kinase-to-phosphosite screens

Substrates and sites (57):
- HSP90AB1 (heat shock protein 90 alpha family class B member 1): Y484; Y485
- KATNB1 (katanin regulatory subunit B1): Y382
- CALD1 (caldesmon 1): Y154
- ZAP70 (zeta chain of T cell receptor associated protein kinase 70): Y87; Y397; Y198; Y204; Y292
- RAB7A (RAB7A, member RAS oncogene family): Y183
- RP9 (RP9 pre-mRNA splicing factor): Y142
- RBM17 (RNA binding motif protein 17): Y214; Y194
- SF3B2 (splicing factor 3b subunit 2): Y371
- ROBO1 (roundabout guidance receptor 1): Y1014
- RANBP3 (RAN binding protein 3): Y47
- BCR (BCR activator of RhoGEF and GTPase): Y246
- VARS1 (valyl-tRNA synthetase 1): Y280
- CTTN (cortactin): Y141
- CFAP97 (cilia and flagella associated protein 97): Y292
- DYNC1LI2 (dynein cytoplasmic 1 light intermediate chain 2): Y107
- CBX5 (chromobox 5): Y20
- SLC4A2 (solute carrier family 4 member 2): Y59
- SLC7A6OS (solute carrier family 7 member 6 opposite strand): Y300
- CTH (cystathionine gamma-lyase): Y60
- SPART (spartin): Y628
- MATR3 (matrin 3): Y773
- PDP1 (pyruvate dehydrogenase phosphatase catalytic subunit 1): Y381
- LRRFIP1 (LRR binding FLII interacting protein 1): Y541
- PRRC2B (proline rich coiled-coil 2B): Y1141
- CPD (carboxypeptidase D): Y1129
- E9PLY5: Y23
- CEP170 (centrosomal protein 170): Y532
- DDX39A (DExD-box helicase 39A): Y13
- NUCKS1 (nuclear casein kinase and cyclin dependent kinase substrate 1): Y26
- NBN (nibrin): Y679
- MOB1B (MOB kinase activator 1B): Y26
- TJP1 (tight junction protein 1): Y669; Y1115
- DIAPH1 (diaphanous related formin 1): Y365
- MFAP1 (microfibril associated protein 1): Y276
- SF3A3 (splicing factor 3a subunit 3): Y479
- LDHB (lactate dehydrogenase B): Y240
- EMD (emerin): Y94; Y95
- COPB2 (coat protein complex I subunit beta 2): Y765
- ATP2B1 (ATPase plasma membrane Ca2+ transporting 1): Y1093
- CDC5L (cell division cycle 5 like): Y511; Y459
- YTHDF2 (YTH N6-methyladenosine RNA binding protein F2): Y37
- MAPRE1 (microtubule associated protein RP/EB family member 1): Y268
- DPF2 (double PHD fingers 2): Y172
- TLN1 (talin 1): Y127
- PGRMC1 (progesterone receptor membrane component 1): Y180
- INPPL1 (inositol polyphosphate phosphatase like 1): Y1135
- SPTBN1 (spectrin beta, non-erythrocytic 1): Y1730
- SON (SON DNA and RNA binding protein): Y1790
- NOAZFP (nucleolar atypical zinc finger): Y315
- BCAR1 (BCAR1 scaffold protein, Cas family member): Y280
- CNOT12 (CCR4-NOT transcription complex subunit 12): Y897
- HBS1L (HBS1 like translational GTPase): Y58
- HTATSF1 (HIV-1 Tat specific factor 1): Y650
- SEC16A (SEC16 homolog A, endoplasmic reticulum export factor): Y311
- PAWR (pro-apoptotic WT1 regulator): Y177
- TRIP6 (thyroid hormone receptor interactor 6): Y123
- BCLAF1 (BCL2 associated transcription factor 1): Y381
